# regulation of neuron death

Organism: Homo sapiens
Source: Harmonizome dataset GO Biological Process Annotations 2015
Set type: biological process

Any process that modulates the frequency, rate or extent of neuron death. (Gene Ontology, GO_1901214)

Genes (227):
AARS1, ABL1, ADAM8, ADNP, AGAP2, AGRN, AGT, AKT1, AKT1S1, ALKBH1, AMBRA1, ANGPT1, APOE, ASCL1, ATF4, ATM, ATP7A, AXL, BAD, BARHL1, BAX, BCL2, BCL2L1, BCL2L11, BDNF,
BIRC8, BRAF, BTBD10, BTG2, C5AR1, CACNA1A, CASP2, CASP3, CASP9, CCL2, CCL3, CCL5, CD34, CDC34, CDC42, CDK5, CDK5R1, CEBPB, CHL1, CHMP4A, CHMP4B, CHP1, CITED1, CLCF1, CLN3,
CLU, CNTF, CNTFR, CORO1A, CPEB4, CRHR1, CRLF1, CSF3, CTNNB1, DAXX, DCC, DDIT3, DDIT4, DHCR24, DLX1, DNAJC5, DRAXIN, EGLN2, EGLN3, EGR1, ELK1, EPHA7, EPHB1, ERBB3, F2R,
FAIM2, FASLG, FBXW7, FGF8, FGFR3, FOXB1, FOXO3, FYN, G6PD, GABRA5, GABRB2, GABRB3, GATA3, GCLC, GCLM, GDF5, GDNF, GFRAL, GPI, GPR75, GPRASP3, GPX1, GRID2, GRIK2, GRIK5,
GRIN1, GRM4, HIF1A, HIPK2, HMOX1, HRAS, HSP90AB1, HTRA2, HTT, IKBKG, IL13, IL6, ILK, ISL1, ITGA1, ITSN1, JAK2, JUN, KCNIP3, KDM2B, KIF14, KRAS, LGMN, LIG4, LRP1,
LRRK2, MAP2K4, MAP2K7, MAP3K11, MAP3K5, MCL1, MDK, MECP2, MEF2C, MSH2, MT3, MUSK, NAE1, NAIP, NCF2, NDNF, NEFL, NES, NF1, NGF, NLRC4, NONO, NQO1, NR3C1, NR4A2,
NR4A3, NRAS, NRBP2, NRP1, NSMF, NTF3, NTF4, NTRK1, NTRK2, OXR1, PAK3, PARK7, PCSK9, PICALM, PIK3CA, PINK1, PM20D1, PMAIP1, POU4F1, PPARA, PPARGC1A, PPT1, PRDX2, PRKCG, PRKCI,
PRKN, PSEN1, PTK2B, RACK1, RAPSN, RASA1, REL, RILPL1, ROCK1, RRAS2, SARM1, SCT, SERPINF1, SET, SIGMAR1, SIRT1, SIX1, SIX4, SNCA, SNCB, SOD1, SOD2, SORL1, SRPK2, STAMBP,
STAR, STXBP1, SYNGAP1, TFAP2A, TFAP2B, TFAP2D, TGFB2, TGFB3, TNF, TNFRSF1A, TOX3, TP53, TP63, TP73, TRAF2, TRIM2, TYRO3, UBB, UBE2M, UBE2V2, UCN, UNC5B, WFS1, XRCC2, XRCC4,
ZNF746, ZPR1

Link: http://amigo.geneontology.org/amigo/term/GO:1901214
